Gene set: mfn1
Species: Homo sapiens
Database: Harmonizome dataset GeneRIF Biological Term Annotations
Description: mitofusin 1. The protein encoded by this gene is a mediator of mitochondrial fusion. This protein and mitofusin 2 are homologs of the Drosophila protein fuzzy onion (Fzo). They are mitochondrial membrane proteins that interact with each other to facilitate mitochondrial targeting. [provided by RefSeq, Jul 2008] (NCBI Entrez Gene Database, 55669)
Set type: biological term
Association: gene-biological term associations from literature-supported statements describing functions of genes
Measurement: association by literature curation

Genes (11):
- OPA1 (OPA1 mitochondrial dynamin like GTPase)
- DNM1L (dynamin 1L)
- MARCHF5 (membrane associated ring-CH-type finger 5)
- MIR19B1 (microRNA 19b-1)
- PRKN (parkin RBR E3 ubiquitin protein ligase)
- FIS1 (fission, mitochondrial 1)
- MFN2 (mitofusin 2)
- BCL2 (BCL2 apoptosis regulator)
- BAX (BCL2 associated X, apoptosis regulator)
- AMFR (autocrine motility factor receptor)
- MFN1 (mitofusin 1)
